GO term: growth plate cartilage chondrocyte proliferation
Species: Canis lupus familiaris
Database: Gene Ontology annotations
Description: The multiplication or reproduction of chondrocytes in a growing endochondral bone, resulting in the expansion of a cell population.
Identifier: GO:0003419
Parent terms: is a cell population proliferation; part of growth plate cartilage development
Aspect: biological process
Evidence codes: IEA electronic annotation

Genes annotated directly (3):
- NPPC (natriuretic peptide C): involved in, IEA
- CER1 (cerberus 1, DAN family BMP antagonist): involved in, IEA
- ATF2 (activating transcription factor 2): involved in, IEA
